Hypoalgesia
Homo sapiens, DisGeNET, all sources

UMLS: C0085625
Class: Sign or Symptom

Score below 0.1, mostly text-mined (23):
IGF1 TRPV1 ANK1 BDNF CALCA CASP3 CHRM2 COMT CYP2D6 DRD3 FAAH GRIN2B NR3C1 MBP NGF NPY OPRM1 PGF SLC6A4 TNF NRP1 TRPA1 TRPM8
